PMC10565453__F3
Homo sapiens, Harmonizome dataset PFOCR Pathway Figure Associations 2024

Altered mitochondrial quality control in renal tubule cells under high glucose conditions (Pathway Figure Optical Character Recognition, )

Study: PMC10565453
Link: https://pfocr.wikipathways.org/figures/PMC10565453__F3.html
Set type: pathway
Association: protein-pathway associations extracted from figures in published literature
Measurement: association by literature curation

Genes (15):
STAT3, FIS1, PINK1, MIOX, NRF1, MFN1, CXCR4, TXNIP, PGAM5, SIRT3, OPA1, TFAM, PHB2, MTOR, PACS2
